Organism: Caenorhabditis elegans
Source: Gene Ontology annotations
Aspect: molecular function
Evidence codes: IBA biological aspect of ancestor; IDA direct assay; IMP mutant phenotype; ISS sequence or structural similarity

Genes annotated directly (11):
- bli-1 (Cuticle collagen bli-1): enables, ISS PMID:10637627
- bli-2 (Nematode cuticle collagen N-terminal domain-containing protein): enables, ISS PMID:10637627
- bli-5 (Kunitz-type protein bli-5): enables, IDA PMID:19716386
- col-19 (Cuticle collagen 19): enables, IDA (happens during WBls:0000057; happens during WBls:0000056) PMID:12619137
- dpy-10 (Cuticle collagen dpy-10): enables, ISS PMID:8241567
- dpy-2 (Cuticle collagen dpy-2): enables, ISS PMID:8241567
- dpy-5 (Cuticle collagen dpy-5): enables, IDA PMID:12619137
- dpy-7 (Cuticle collagen dpy-7): enables, IDA PMID:12619137
- lon-3 (Cuticle collagen lon-3): enables, IBA; ISS PMID:12019225; ISS PMID:12524338
- rol-6 (Cuticle collagen rol-6): enables, IDA PMID:20229090; IBA
- sqt-1 (Cuticle collagen sqt-1): enables, IMP PMID:10551833

GO term: structural constituent of collagen and cuticulin-based cuticle
The action of a molecule that contributes to the structural integrity of a collagen and cuticulin-based cuticle. An example of this process is found in Caenorhabditis elegans.
Identifier: GO:0042329
Parent terms: is a structural constituent of cuticle
